Organism: Sus scrofa
Source: Gene Ontology annotations
Aspect: biological process
Evidence codes: IEA electronic annotation

Genes annotated directly (1):
- VPS35 (VPS35 retromer complex component): involved in, IEA

GO term: regulation of terminal button organization
Any process that modulates the frequency, rate or extent of terminal button organization.
Identifier: GO:2000331
Synonyms: regulation of bouton organization; regulation of presynaptic bouton organization; regulation of synaptic bouton organization; regulation of terminal bouton organization; regulation of terminal button organisation
Parent terms: is a regulation of presynapse organization
Regulates: regulates terminal button organization
